# phosphatidylethanolamine biosynthetic process

Organism: Candidozyma auris
Source: Gene Ontology annotations
Aspect: biological process
Evidence codes: IEA electronic annotation

The chemical reactions and pathways resulting in the formation of phosphatidylethanolamine, any of a class of glycerophospholipids in which a phosphatidyl group is esterified to the hydroxyl group of ethanolamine.

Genes annotated directly (3):
- B9J08_003240: acts upstream of or within, IEA
- B9J08_004295: acts upstream of or within, IEA
- B9J08_005295: acts upstream of or within, IEA

Identifier: GO:0006646
Synonyms: phosphatidylethanolamine anabolism; phosphatidylethanolamine biosynthesis; phosphatidylethanolamine formation; phosphatidylethanolamine synthesis
Parent terms: is a phosphatidylethanolamine metabolic process; is a glycerophospholipid biosynthetic process
